Gene list: SFN
Species: Homo sapiens
Database: Harmonizome dataset Hub Proteins Protein-Protein Interactions
Description: stratifin.  (NCBI Entrez Gene Database, 2810)
Link: http://www.ncbi.nlm.nih.gov/gene/2810
Set type: hub protein
Association: protein-hub protein associations from aggregated protein-protein interaction data
Measurement: association by data aggregation

Genes (163):
CCAR1, APC, CDK2, REEP4, BCAR1, BAD, ISCU, ARHGAP32, ENTREP1, ERRFI1, PIK3C2B, RAE1, REEP3, PLK4, CYTH2, PARD3, NR3C1, ILDR2, RALGPS2, SH3BP4, KLC2, MDM2, MPRIP, HDAC4, SAMSN1,
TP53, SAV1, PI4KB, MDM4, KCNK9, LSR, KRT17, PRKAR2A, MARK3, RICTOR, TBL3, EIF2S1, SASH1, IRS1, IRS2, FAM117B, GABARAPL1, OSBPL3, RHPN2, PAK4, YWHAZ, LMO7, GRB7, TJP2, FAM53B,
ARHGEF16, ITCH, PTPN3, SHCBP1, ING1, KCNK3, SORBS2, CCNB2, DENND2B, ARHGAP11A, PTPN2, MAP3K2, ARHGEF17, PACS2, BRAF, KLHDC2, KIAA0930, SH2D3A, NTAQ1, PKP2, KIAA0408, HNRNPD, YWHAQ, SIPA1L3, ARHGEF5,
WEE1, CHST1, YWHAG, MAPKAP1, MARK2, CDK1, SFN, ABL1, SIPA1L1, MAGI1, USP43, KIF23, CDC25B, ARHGAP21, PPP1R3D, RND3, INAVA, APLP2, ZNF638, PPFIBP1, MARK1, ZFP36, ANKS1A, CDC42BPG, SCEL,
MAPK8, CDKN1B, SRSF10, HDAC5, KIF5B, RAF1, HDAC9, SHROOM3, RACGAP1, MST1R, USP8, PLEKHF2, HDAC7, TNS4, SRRM2, SHROOM1, CSNK2A1, RFFL, KLC1, EGFR, ESR1, SPIRE1, SAMD4A, KCNK15, CCNB3,
BCR, GPRIN2, WDR37, CCNB1, PPFIBP2, PRAG1, ABLIM1, ARAF, MYCBP2, LAD1, EIF4B, MAP3K20, GAN, CHEK1, DYRK1A, CGN, MAP3K5, DCAF7, PTOV1, EEF1A1, EDC3, PKP3, TSC2, PARD3B, UBC,
TRIM32, HNRNPU, TNK1, AJUBA, SGF29, TRIM25, BAX, MAP3K6, NEDD4L, KRT18, PDZD11, SYNJ2, DTX2
